Organism: Homo sapiens
Source: Probes & Drugs

Targets (5):
- GRIA2 (glutamate ionotropic receptor AMPA type subunit 2): cellular pActivity 5.15
- GRIN1 (glutamate ionotropic receptor NMDA type subunit 1): cellular pActivity 7.68
- GRIN2A (glutamate ionotropic receptor NMDA type subunit 2A): biochemical pActivity 7.68
- GRIN2D (glutamate ionotropic receptor NMDA type subunit 2D): cellular pActivity 5.21
- GRIN2C (glutamate ionotropic receptor NMDA type subunit 2C): cellular pActivity 5.13

Compound: GNE 0723
